FMO5 (Homo sapiens): relations recorded in MSigDB transcription factor motif sets

FMO5 has its expression controlled by HOXA4; REPIN1; TCF12; TFAP4.